# SOX9 (SRY-box transcription factor 9) (part 3 of 3)

Organism: Homo sapiens
Source: GTRD 20.06
Method: at least one ChIP-seq meta-cluster of the factor in the promoter, -1000 to +100 bp from the transcription start site

Bound genes, continued:
LINC02259, LOC122526780, TSPAN17, SULT1C2, ADPRHL1, HCG18, FTSJ3, ALG1, AL160291.1, LOC124904154, MTCH1, AC069148.1, ACOT2, SEPTIN10, CACTIN, TIGD1, CDK16, AC009061.1, ENSG00000235084, ZDHHC5, IPPK, ENSG00000276784, CHD7, ENSG00000234076, NOXO1,
SNHG17, MTHFD1L, RPTOR, SCYL3, UBE2O, ATP13A4, MCM5, AC008406.3, AC068580.1, TLE4, CCNG1, DGAT2-DT, ZNF691-DT, LENG1, YWHAZ, SLC25A36, PAQR4, ZBED5-AS1, USP9X, BAZ2B, UQCC5, UBAC2, WDR6, MGAT2, PC,
KDM7A, MIR200C, NARF, INAFM1, UBN2, RFC3, TASOR2, VEZT, REEP5, MIR4669, NATD1, ACTN1, DRAM1, ENSG00000264538, STX7, MYOM3, GMFG, FTX, IK, DNAJC8, LRRC75B, EPHB3, FRG1BP, MCM8, SLC35D2,
ZNF329, ENSG00000256646, STAT4-AS1, PSMD4, CYP2R1, VRK1, POU2F1, PPFIBP1, RPL10A, LINC00863, SLC9B2, G3BP2, SNX27, AL358790.1, GNA12, ARHGEF26-AS1, P4HA1, SRSF11, LINC01134, LOC105372705, AC233992.3, PLK2, WNT10A, RPS20, AKR1A1,
FBXL14, RNF41, GAS1RR, ENSG00000245059, ETV7, ENSG00000064489, UBE2M, PAXIP1, CYBC1, AQR, CTTNBP2NL, PRPF40A, PRKACA, AC243585.2, HNRNPF, STARD6, NEIL1, MED15, EZH1, OSBP2, AC004870.2, MED28, NEDD8, HK2, PPP4R3B,
UBXN11, H4C4, MRPS14, DDB1, Z98752.4, HPS4, CDIPTOSP, ATN1, LRRC37B, PDXDC2P, MDN1, KITLG, MCM2, HOXA10-AS, LINC02882, SLC44A2, ZFAND5, GNL2, CCRL2, NKIRAS1, DYNC2H1, MRPL40, MALL, VMP1, TPP1,
KCTD2, ENSG00000255517, PIGL, ATP10B, SEMA3F, ANAPC4, CASP8, MIR3912, AADACP1, DNTTIP2, AP001269.4, FXYD3, PXN-AS1, ENSG00000273345, ZNF692, RBM45, PMF1-BGLAP, PIGB, NTAN1, KLRC2, SNRPB2, TSPAN10, KANSL3, NDUFV1-DT, CES2,
MIF4GD, EIF3J-DT, DLX2-DT, SH2D2A, CTDSP2, ASTN2, SIRT2, DDX60, RBM10, ANKRD65, BMS1P4-AGAP5, HNRNPR, BLNK, DAB1, RASSF1, TMED1, SNORA48, USP33, NABP2, C6orf52, ENSG00000244167, VIPR1, RALGPS1, DYNC2I1, CEP131,
ABHD16A, RGMB, SIKE1, LAMB2, ENSG00000224032, FHL1P1, ERBB2, RN7SL1, HDHD3, PRPF31, R3HDML-AS1, ATP6V1G2, MAML2, PRPF6, BBS7-DT, TIMM22, SURF2, AXIN1, ENSG00000253695, PTOV1-AS1, RPAP3, CREBRF, ZSCAN20, SNORD15A, MICAL2,
ENO1-AS1, ZNF221, APAF1, ZBTB20, SRSF6, NOS3, CYB5B, AGK, ENSG00000274915, HSPA4, PRKDC, FAM168A, TTC39A, COG6, PALLD, SNRPA1, GBF1, RPRD1B, SZRD1, STAT2, NPTN, ENSG00000267282, CKAP2L, STAMBP, CHCT1,
TFAP2A, LINC02846, ZNF225-AS1, SLC25A1, PI4K2A, CDKN1C, CCDC186, LOC101929609, EMSY-DT, STX4, PUS10, ACTN1-DT, ASH2L, C4orf36, CITED2, GABPB2, NKAPP1, USP1, LRRC8A, CASP7, GUSBP11, PROSER2, SGF29, TJAP1, AK2,
SRGAP1, RAB29, COMTD1, DEK, ABCE1, OAT, LYRM9, COPA, ENSG00000256206, GPSM2, COIL, DHX16, IER3, MYO10, NLGN2, ULK4, RAB17, KDM4B, ENSG00000276116, SH3TC1, RPS24, TOMM7, SNRPC, H2AC13, EFR3A,
NUS1, NUP85, EPB41L4A, MED19, GLS, ENSG00000272081, SAP18, SHLD3, EP400, PSMG3, ENPP3, ENSG00000260101, ACBD5, KIFC3, CMBL, LINC03146, AC084018.1, ENSG00000228323, PRSS22, RAB11B, PWWP2A, HAPSTR1, CFAP96, PCNX3, SRP68,
POLR1F, TAF10, FABP5P3, TOP1, EIF5, EVA1C, RNASEH1, NOP9, ENSG00000247324, RFC1, NME1-NME2, AP003119.3, HARS2, LSM5, KDM7A-DT, TBK1, OGA, AC114321.1, AC027031.2, DDR1, ZNF484, ENSG00000196295, HPS6, PSMD9, MALAT1,
TRIM39, PTGES2, UBE2T, DUS2, ZNF584, DYRK2, KDF1, PIWIL1, RPS24P12, RPL34-DT, TSSK6, GABARAPL1, CACNB3, ENSG00000259066, PPP1R8, ADAMTS17, UFSP2, SMG8, SCAF1, POLR3C, MCFD2, DNAJB5-DT, PIP4K2C, MAB21L4, PPP1CA,
SH3BGRL3, GABRE, PER3, URM1, TPRA1, ELF3, WDR93, FOXK1, FAM227B, USP42, CLIP4, RAG1, SMPD1, ADAT2, AC016773.1, EFNA1, MZT1, ZNF576, DEF8, TFAM, MTHFD2L, BICRAL, ERP27, COX6C, RAB11A,
CCDC102B, MKRN1, SNORD95, SP3, ENSG00000235058, RHOQ, TJP1, PMF1, CTNNBIP1, FGF22, BRAP, XRCC3, YPEL2, ZDHHC9, GPATCH2L, EFHC1, CHCHD1, MAP3K11, ESYT2, STIM2-AS1, ISG20L2, AC092117.1, UQCC1, MIR7-3HG, ENSG00000231840,
TUBA1B, ENPP5, CCDC43, SKP2, MTRR, TOR1AIP1, FOXQ1, FOXN2, SPPL3, METTL15, LASP1, CBX5, IKBKG, CAPS2, C11orf68, AC048341.2, ENSG00000242337, POLR2J4, ZC3H10, LARP7, AL353708.3, RPAIN, WASHC4, AL009181.1, AC080013.5,
RPL37, EXD1, UNG, ABCC3, ZNF7, AL512604.3, PPIL2, DERL2, ENSG00000268186, UVRAG, TNKS2, CPD, KCTD11, SS18L2, CHLSN, AC020934.2, B3GALNT2, NYAP1, AC092944.1, CHAF1A, GPR180, CHCHD7, EPDR1, MSMP, SLCO5A1-AS1,
BPTF, CR2, ENSG00000273341, PBX1, TTC41P, CLTB, VWA7, GLB1L2, OTUD6B, ATP5MC1, NLE1, PRELID2, ST3GAL1, ENGASE, NUP155, ENSG00000261071, GAS1, ENSG00000259943, ATG7, ENSG00000245552, IL6ST-DT, PFDN4, BAG6, NORAD, SFXN2,
POMT1, SRD5A3-AS1, RNF40, ENSG00000272192, PROSER3, SDHAF1, TBC1D31, NFKBIA, DUSP8, ENSG00000186448, CLUL1, ENSG00000273270, PDXP-DT, BMF, CCNB2, GFOD2, AC009041.1, RUFY2, MIA, MMP11, TRABD-AS1, LRRC49, TOR1B, ARAP1, UFSP1,
TMEM17, AC114956.3, TMED7-TICAM2, TRAPPC2B, SF3B2, LRRC41, MTLN, USP48, RN7SL635P, MSRB1, CUEDC1, NTAQ1, MIRLET7I, TMEM115, ZNF195, SH3KBP1, AC022098.2, ENSG00000204121, ENSG00000234816, GARNL3, AC126696.1, MZF1, UBE3B, COL4A2, TNFAIP3,
TBC1D12, KYAT1, SLC22A5, KLHL26, TAOK3, NPRL2, ZNF417, SNRPA, C1orf35, POLR2H, NUP214, RNF207, KDSR, TMEM143, DNM1, PTRH1, ENSG00000215154, RAB24, TIPIN, VPS33A, UGP2, CADM2, GANC, MAML3, HLTF,
RNF19B, DESI1, MORF4L1, SEPTIN7-DT, LACTB2-AS1, IDI1, NFE2L1-DT, CCNB3, LOC100130801, GPR108, FKBP5, STAP2, AP003306.2, ABHD6, NPL, DNAH2, PACSIN2, MLST8, DLD, UTP14A, PALD1, RHCE, TMEM243, SLC35B3, CTSZ,
LYSET, ZNF460-AS1, MSL3, ZNF224, DCLRE1B, LINC00112, LAMTOR1, JAG1, NDUFS1, UGT1A10, ENSG00000267858, ENSG00000251368, POT1, WIPI1, MAP3K7, ENSG00000279753, LINC02366, CCT6A, ISY1, ENSG00000242797, AVPR1B-DT, AUTS2, SLC39A3, RPL11, PHAX,
DPH1, NEDD8-MDP1, MTERF4, YIF1B, COA7, ZSWIM1, IGFL2-AS1, POLD4, TMPO, HTR7P1, SLC25A21, LAP3, TPGS1, WSB2, ALG1L1P, ERI2, LINC00642, ALKBH7, AC211476.2, ENSG00000256950, ENSG00000260475, RPL36A-HNRNPH2, SBF2-AS1, UVSSA, ITGAE,
MBTPS1, AC060766.4, ENSG00000231529, COPG2, GUK1, THBS4, TIMM8B, RAD9A, CINP, ENSG00000258982, TMEM171, SLC35A5, ENSG00000225806, GLTC1, AC142472.1, ZFP62, TMEM45B, SLC12A9, ASCC3, UBE2I, SAR1B, GINS1, DEAF1, IRF5, LINC01098,
STX19, KCTD10, ZNF555, SIDT2, MTOR, PCED1A, OVCA2, WWC1, CNOT6L, ENSG00000283234, YIPF6, BRD7, CLDN6, EPHB2, ENSG00000282988, NHERF1, TMEM237, POMGNT2, ARL13B, SELENOK, CPSF7, PEX1, API5, TTPA, AKT2,
SESN2, TMC4, DARS2, PIBF1, ILF3, CCNJ, CC2D1B, ENSG00000253320, AP1G1, ENSG00000180071, SEL1L2, WDR53, GPALPP1, FOXJ1, H2BC11, LAMTOR5-AS1, GPHRB, MTTP, TMEM138, ZNF425, MYZAP, TARS1, PDCD2L, CENPI, RPL3,
PEAK1, SNHG32, UHMK1, CPSF3, MBD4, TNS4, DNAJC14, SF3A1, CHUK, SERPINI1, BCL2L2-PABPN1, ENSG00000255139, ENSG00000271853, ERAL1, MUS81, NDUFC1, COG1, TTC17, PPTC7, CDCA8, VCPIP1, ENTR1, NCAPG, SMIM2-AS1, HERPUD1,
KCTD5, AL357033.3, PRR15, LSM1, EPS8L3, AXDND1, DECR1, MIR4530, IVNS1ABP, TTBK2, SELENOP, IER5, ATXN7L3, RTTN, ENSG00000272617, ZSCAN25, BCL2L1, LMTK2, ZNF17, ZSCAN30, ACTN4, SP100, RCCD1, ERCC5, LDHA,
RBM27-POU4F3, FMO9P, DAPK3, AMDHD2, MAF1, TRPM4, DRAM2, MATCAP1, LINC02777, CCNL2, HIST1H3C, FBXO45, AC025766.1, RNVU1-1, SUPT7L, ROCK1, TRIM45, VAMP1, LAMP3, BCDIN3D, GRHPR, RPS3A, ENSG00000231154, RFWD3, ATP6V0C,
MYO15A, CCDC6, TSN, PTP4A2, ZNF181, AP006547.1, ZNF184, THADA, ZDHHC4, MRPL16, DNAAF3, MAFK, BCL10, HIF1AN, INPP5B, GMNN, SLC10A7, DNAJC7, LOC124902629, SLC25A12, PCAT7, GPR137C, ENSG00000235354, PSPC1, UBR4,
DHX30, DEDD2, HECA, KIF12, OVOL1, ABHD12, ING5, PLD1, SIRT4, CHP1, YBEY, ZSCAN32, CCDC159, CDKN2B-AS1, PTPN12, PDIA4, ENSG00000224579, HERC2P2, KCTD15, INO80B, KLLN, UGDH-AS1, MTR, ERAP1, GABPB1,
FMN1, AGPAT1, SASH1, IFT122, RRAGC, SAE1, ECHDC2, CIPC, WDR45, COX16, FBXL19-AS1, ENSG00000258957, ZNF398, TREX2, ENSG00000232096, CT62, DSTYK, LPIN3, ENSG00000231170, CKAP2, AC068675.1, GATC, LINC00910, LMTK1, GAU1,
SVIP, SMU1, CRTAP, TPI1P2, GARS1, ANKMY2, RFX1, AP3M2, SNX29, JMJD8, HSPA1B, SNHG16, GFUS, AC017104.1, LINC02432, ZNF219, GET3, DNAJC2, SRRM1, AC008667.4, C15orf40, ENSG00000279886, MAP3K14, SRCIN1, ZNF598,
CRLF3, JSRP1, TXLNGY, MIR4634, ATP8B3, MIR4727, MRPS18C, AC009133.4, ARL3, PGK1, TP53I13, ZSWIM7, ZNF32, SCAP, IST1, EFCAB6-DT, SYT17, AKAP8, SPINT1, QTRT1, PDIA3, ENSG00000255439, ISCU, ENSG00000277013, HECTD2,
BCAS1, TMEM39A, CFAP184, ZNF517, IMPACT, ENSG00000279901, ENSG00000259641, ENSG00000224311, PDIA6, AC090607.5, RAB8A, TRMU, ENSG00000226864, SEC24D, SPG21, MAGT1, ENSG00000250644, SLC30A4, ENSG00000264914, ULBP3, NET1, SUPT3H, NDUFAF3, RCE1, ARPC5,
AC011455.1, PANK2, RTCB, ILF3-DT, ENSG00000273217, PAFAH1B2, TSEN54, SRP19, E2F6, CFDP1, PDP2, IFT20, SLC35F2, ELL, AL121759.2, GEMIN7, UFD1-AS1, ENSG00000274322, INTS6-AS1, Z98884.1, SDR42E1, ENSG00000227799, SEC14L1, METTL25B, SNCAIP,
ATF1, LOC101928053, ENSG00000274922, DIO3, CYB5A, ZMYM1, INSIG1, RC3H2, ENSG00000261002, CIMIP2C, ESD, PTK2, SMPD4, CYP51A1, HM13, WDR74, PIM1, ENSG00000258311, TOP3A, ILF2, CHMP1B, MDH1, NUTM1, BAMBI, ENSG00000167807,
SULT2B1, KRT5, GPAT4, SLC35B4, ISCA2, IFT140, VPS72, LINC02851, ENSG00000181135, TXNDC12, ADGRL1-AS1, UBP1, LINC01972, NIBAN3, PHLDA1, MARS1, SNORD54, PIGG, TMEM218, ENSG00000232445, NFYA, HMGN1, C5orf24, C6orf89, ENSA,
ENSG00000257052, ENSG00000256377, TJP3, ACOT8, SLC60A2, LINC01970, ZNF112, RSL24D1, MTERF2, ENSG00000243280, ENSG00000268889, ZNF252P-AS1, ATF6-DT, MRPS18A, PGAP2, H2AC11, NIPSNAP3A, MACC1, TRAK1, LMO4, BTK, NSMCE2, ENSG00000271040, PRKG2-AS1, ZNF507,
ILDR1, PPIP5K2, DCP1B, MAGOH-DT, MMACHC, PEX19, ENSG00000197912, FITM2, SCARNA2, PPP1R7, MIR4638, TSC22D1, SNHG19, KAT8, DUSP4, FGGY, HMGB2, LRRC51, DGCR6L, CCDC47, ACAD11, MITD1, CYP20A1, C1orf52, GTF3C5,
XPO6, ENSG00000279407, ANKRD20A5P, RFX2, TMEM101, AC133550.3, MAPK6, SEMA4F, NFATC2IP, GSK3B-DT, TMEM184A, AC135050.5, GK5, ASF1A, C12orf57, AL049796.1, UCP2, NR1D2, LRRC40, ENSG00000268061, RNMT, SCN8A, SLC35E4, NUP93-DT, PARP4,
DUSP18, MYPOP, LCOR, FGD6, MRM2, P2RX4, SP2, ATAD2B, ENSG00000246898, DNAAF1, NAA20, UCA1, ENSG00000233170, DHX58, CDCA2, CLSPN, AC123595.2, LINC00339, BDH1, EFNA3, HSD3B7, ENSG00000205682, PTK6, AL161772.1, UBR3,
PRC1, SLC25A40, MARK4, FBXO15, TMEM248, TP53INP1, RNU2-17P, ZNF580, SLK, XPC, RLIG1, SOS1, SLC46A3, CRADD, TCF25, GPX4, LBHD1, HEXB, UTP3, HOXA10-HOXA9, AARS2, NOL10, RUVBL1-AS1, HSPA2-AS1, ZNF782,
KLHL12, ARL4A, VPS50, PPIL3, LINC02950, MIR6124, RNF13, OSBPL1A, SDAD1, MBP, MRPL20-AS1, CDCA7, ATP5PO, ALKBH8, GMPS, AC084125.1, NUDT16L2P, ENSG00000226580, ZNF778-DT, LRRC1, CNOT3, KCMF1, AMBRA1, ADAM22, ANKRD49,
ABHD17C, ENSG00000145075, PSPH, ENSG00000223725, LCMT1-AS1, GVQW3, AC104365.3, SUPV3L1, SPC25, SOX6, MRPL44, KAT5, TRIM52, KHK, CDC42BPB, TRIAP1, ZBTB11, ZC2HC1C, EIF2B2, OSCAR, FHIP1B, SLC22A11, ZNF695, RNU6-728P, LATS1,
EIF3M, LGALSL, MMAB, MLLT1, IQGAP3, ZNF684, PRKCQ, NCBP2, ENSG00000267179, RNU4-1, ABR, MIR6781, EPCAM, KRT8, ENSG00000258017, TCEA1, RAVER1, AC068831.6, SUGT1P3, GLS2, POLB, TSNAXIP1, CACNA2D4, POMK, MATN1-AS1,
AC127002.2, EHBP1, HES6, AC024651.2, ATG16L2, TRAPPC3, RAB6B, PSMD7-DT, TMEM179B, MISFA, ENSG00000186301, AL358472.4, CLNS1A, RPS6KA5, TADA2B, SMYD4, POLR2G, PRRT3-AS1, WEE2-AS1, H1-5, CDK1, ACADS, LINC02762, ATG4B, SCFD2,
ATP2A1, CFAP77, GPATCH4, ENSG00000255872, C1orf159, PFKL, CYRIB, GIN1, RPL6, ENSG00000277795, CDK5RAP3, MAT2A, TSNAX-DISC1, GPANK1, MYO1B, ARF1, EDC4, LRCH4, PRKCSH, HIGD1A, ZNF473-AS1, LNX2, TCP11L2, ENSG00000273269, DNAAF19,
DNMT3B, SIPA1L3, SNORA26, MIR5684, GALNT9, PMAIP1, AL020996.1, FAM156A, BCAS3, TTYH1, WASHC2C, HMGCR, SKIC3, GPR89P, SNHG10, ZNF138, GSTCD, SF3B4, AL356859.1, USF2, FANCE, UTP20, MAP3K9, PNPT1, ENSG00000231909,
AC125603.1, STK38L, RUSF1-DT, AGK-DT, ANAPC1, CXCL2, ANKRD13A, FEM1A, THOC5, FRS2, TNFAIP1, TIGD5, ZNF460, ZNF443, TSR3, RIBC1, AC063962.1, GPR39, ENSG00000280893, DMAC2, PQBP1, FAM185A, ROCK2, DDX56, ENSG00000235042,
ENSG00000264300, WLS, TEX261, ENSG00000273129, AL035420.3, PUM1, WBP2, DHRS7, NFS1, AVPI1, CEP112, MUC1, KMT5C, MIR3646, DDX47, GLTP, EIF3F, CTTN, UBTF, ARHGEF9, ENSG00000267740, ENSG00000281676, EIF4A1, ANKRD17, TMEM165,
ZBTB37, RRS1-DT, MIR3181, TUBB2B, LOC124907725, SRRM2, CCP110, ENSG00000245958, LIMS1, ZNF721, RPL7L1P8, IL4I1, FKBP15, ENSG00000262633, ENSG00000258082, CCDC82, AL672277.1, SNHG12, DPH2, RASA1, STK4-DT, KIFBP, RPS2P34, NDUFB11, BUD23,
GLMP, RN7SL2, ZNF703, ZNF321P, MCM4, BTG2, LRR1, TFIP11-DT, PRELID3A, COL9A2, ZSWIM8, FBXL6, BLOC1S3, KLF10, CISH, NCSTN, DNAJA1, TRA2A, ARMC2, UTRN, IFT74, CAPN10, ZSWIM4, VKORC1, NSA2,
ENSG00000224157, MSX2, SEL1L, SNHG1, ATXN2L, GPR35, LEPR, HSPBAP1, EIF3E, ITGB3BP, PSIP1, CNNM2, KHNYN, ATF7-NPFF, TMEM107, MACROD2, ENSG00000261886, LINC00881, IFIH1, ZC3H12A, ZFTRAF1, DPH5, PRKCQ-AS1, MYO9B, TLCD4,
EIF2AK3, PSMD6, SUPT4H1, BAZ1B, STX8, MAPRE2, ZNF585A, ENSG00000269921, ADIPOR2, CCDC138, AP1S3, ARL15, MIR1538, LRRC37A5P, DGAT2, GAR1, RPL23AP79, RPS12, KATNB1, LRRC57, COPS8-DT, PKM, SNORD59A, FAAH, TGS1,
MUL1, ENSG00000253720, ARHGAP29, C6orf62, PXK, RPL5, DNAJB11, CORO6, LINC02473, FHL2, FMNL3, TSPYL2, ATP5MG, RAD9B, MIR549A, NRXN2, ENSG00000258790, ENSG00000140650, POMP, ZNF230-DT, SNRPG, LSM4, CHCHD5, ATRN, SMAP2,
GOLGA5, ZNF747, ENSG00000271938, CCT2, SLC16A7, ABRAXAS1, SNX10, CPOX, ENSG00000279259, LOC93429, ATG3, STK4, ARL14EP, MRPL28, AC007950.2, ZNF692-DT, LOC124900275, ZNF397, WDTC1, ENSG00000283321, CRYBG1, ZHX1, AGBL5-AS1, ENSG00000261553, ACTR2,
GMPPA, AHR, JUNB, VGF, DNAH6, RABL2A, AC008738.1, NEURL4, RSRP1, DNAJC3-DT, AC027644.3, MRFAP1L1, SETX, ENSG00000244560, RNF114, GCSH, FBXW8, GNPDA1, ZNF654, SLC33A2, ENSG00000246889, TRBV30, AL031665.2, TSFM, LTN1,
ZNF669, ZFAND4, AC005696.1, ZNF646, SNORD24, GTPBP6, XIST, WDR11-DT, ZBTB7B, ENSG00000259522, C16orf95, PITPNC1, UBE2J2, SDF2L1, SAR1A, RANBP10, MSANTD2-AS1, PDXK, UBE2V1P4, AHI1-DT, DHRS4L1, NOD1, CENPF, METTL6, ZWINT,
KLK6, CCDC88A, VCL, ZNF268, ENSG00000260608, AC108751.4, POMT2, AL080276.2, BIN1, SNAPC5, ENSG00000263020, CNBD2, CFAP69, RMDN3, ORC5, LIX1L-AS1, TOPBP1, TRAPPC14, GPR173, TCF19, RBM48, EMC3, PPM1K-DT, LRRC8B, SNRNP27,
EHMT2, MNAT1, YIPF4, AP3S1, DHRS4-AS1, CCDC9B, ENSG00000267001, GNB1L, PRORSD1P, RHOBTB3, LARS2, PAPOLG, MINDY2-DT, STXBP5-AS1, DIP2A, ZNF436-AS1, ENSG00000227702, C2, SH3GLB2, QTRT2, DUSP12, SIN3A, ATAD5, AC104823.1, CKLF,
RPPH1, SSBP2, AC092941.2, TMEM198, ENSG00000262099, ENSG00000260742, RNVU1-3, SNORA24B, KDM4C, UBE2Q2, CDKAL1, RRP12, AC027801.1, ZNF169, APH1B, ACTR1B, SGK2, TLE6, RNU7-160P, LUC7L3, EIF4G3, LINC03002, SNHG5, RAB28, NPC1,
ING1, ENSG00000230955, MET, TMEM68, SLC71A1, NDFIP2-AS1, SYNRG, ELP6, GFPT1, AC008622.2, H4C1, PEX16, RIN1, RNASEH2A, GSPT1, AC007834.1, TMSB10, LINC01600, CIAO3, HNRNPUL1, ZBP1, PSMG2, CAPNS1, MCTP2, PNPLA6,
ABHD2, H2BC10, HIKESHI, CLTC, ENSG00000277502, ASNS, DUSP6, ZNF48, PYROXD1, FAM86C1P, MIR4726, CYP2F1, SDCBP2-AS1, ENSG00000233529, BANF1, DUS3L, TECR, MRPL1, MNS1, CSAD, ZFAND2A, SYNGR4, RRAS2, SEPTIN1, AC009961.1,
GOSR2, RPS9, TCF12, ENSG00000259053, CCAR2, TOGARAM1, RDH5, NDUFS8, LINC01623, AC116036.2, ENSG00000273432, TMTC2, H3C10, LEPROT, TMEM14C, MIR1284, CASP8AP2, MNMIP1, TST, CDK6, PIGP, GAL3ST1, ENSG00000228201, EPHA1, RNASEH2B,
NUP37, DTL, NDC80, SMARCA4, PRMT1, ZBTB35, ABHD13, NNT, ZNF248, USP38-DT, GPX3, SLC39A10, RLIM, CHKB, RAB40B, LTV1, RPL12, AC015802.4, ENSG00000273015, CTPS1, NIPAL1, SEMA3C, CTBP2, KCTD13, UBAP2L,
LINC02210, FCHO1, TBCB, PMS2P3, ABCA7, POLG-DT, VPS52, ENSG00000280734, AMOTL2, ABRACL, LINC01558, ENSG00000203321, RDH10-AS1, ZFYVE21, MPI, ZNF581, ENSG00000226200, TSNAX, PRMT2, AP001025.1, GPRC5A, TSR1, SERTAD1, XRCC1, NUDT8,
ABHD8, KALRN, NCOR2, SLC25A10, AC114271.1, DPY19L3, RPL13A, ZFP91, F11R, AC012676.3, B4GALT5, SART1, SH3TC2-DT, SEC23IP, B4GALT1, ZNF76, SNRPF, LIPE, ENSG00000231703, SYNE3-AS1, KPNA6, SUCLA2-AS1, APEH, MYL6B, AC022509.3,
CAPRIN1, CCDC9, NR2F1, COQ10B, ZNF687, LRRC59, BTG1, KAZALD1, SAP30L, RNF214, LOC100131496, RETREG3, ENSG00000188002, ZNF438, CLNK, GTSE1-DT, ARPC4, GSTZ1, MRPS10, ROPN1L, GNA15, PMPCA, RNF34, PRKCE, CABP1,
CLDN7, WDR35-DT, RPL10, Z93930.2, SLC25A27, GPA33, TSC22D2, PPT2, MRPL12, ENSG00000261459, DISP3, SLX4, TXNDC9, ATP11A, WDR24, YIPF3, ZC3H11A, GRHL2-DT, SBDS, ARL16, AC091946.1, WDR5B, SLC38A2, MIR375, RBM14,
ARFGAP2, GNG3, HUWE1, DBP, MITF, MIX23, SSBP1, ENSG00000280607, CHST13, ENSG00000233124, AGL, MRPL13, H2AC8, EMP2, RAB3GAP2, AC068724.1, NUDT4, SERINC4, EDEM3, LHPP, CYP3A5, RAD21, NEMP1, LINC01115, MAP2K1,
AC007663.3, ENSG00000254854, ZNF675, ENSG00000272801, ZHX1-C8orf76, ATP8B1-AS1, ASPM, HSPA9, SET, DSE, NCOA5, AP2S1, PRMT5, KLHL11, SYAP1, ZC3HAV1L, NDUFA10, C2CD5, MICAL3, BLTP1, ATP6AP1-DT, ENSG00000267751, CCNA2, KIF3A, TIMM10B,
VPS29, MRPL34, CWC25, OTX1, IL15RA, DDX1, KPNB1, VASP, MKI67, MGAT4B, MADD, COL9A3, OSBPL10, DTD1, UBE2J1, SCAMP3, THUMPD3-AS1, MIR150, NOP16, ARHGAP23, C2orf68, DGKE, CCDC192, ODR4, DCAF7,
ENSG00000233509, DNAI3, B4GAT1, CDYL, RNH1, AC002384.1, CDHR2, PLAC1, AC023794.6, CNOT9, CALCOCO1, ENSG00000260526, GHITM, PDK4, HMGN4, ENSG00000223797, SPRY4, UROD, CRBN, TMEM208, RNVU1-15, ENSG00000214999, PPWD1, LCMT2, FRAT1,
SMIM26, ELMOD2, IVD, RNF26, ATP8A1, ZNF500, BNIP1, LTBP3, RUFY1, ZNF25, AK9, JADE3, ZNF316, SYS1-DBNDD2, SRGAP2, WBP11, GFI1B, TP53TG1, ENSG00000283208, MIR3928, LOC105371773, ZNRD2, SNHG20, NEDD4L, CZIB-DT,
PTPDC1, YKT6, HOXD11, ASH1L, BZW1, YLPM1, DHX35, AL008635.1, WWP1, TLNRD1, CAMKK2, ENSG00000227775, EGLN2, EXOC1, SACK1D, PPP1R12C, NACA, ZMIZ1-AS1, ASPSCR1, LSS, DHRS4L2, AC106028.2, AL161756.1, CALM3, TRIM68,
EIF1, ZDHHC2, RIDA, RASAL2, MIR3190, DEXI, CEP72, DRC10, MTERF3, NDUFA9, CDK4, RNF213, ENSG00000261431, FGFR4, DHH-AS1, C12orf76, ENSG00000246334, POLR2I, HINFP, BRD1, EIF2S1, COPB2, ARMC5, FOXJ3, ZNF146,
E2F8, FOSL1, POLR1A, SPCS2, ING3, GORAB-AS1, EPB41, CYP1B1, ENSG00000203709, ZNF300, AL121761.1, TP53BP1, KLHL28, CETN2, SPTLC2, SVIL, EIF2D, CYTIP, MTDH, HNRNPLL, CENPO, PEMT, POR, VMA22, ID1,
ZSCAN16-AS1, LGMN, POGLUT2, ENSG00000258474, NAXD, TK1, GIPC1, FAF2, SSPN, SYNE2, FASTKD2, GMFB, KLHDC1, ENSG00000203441, CCT4, ANXA4, NIPAL3, RNF157-AS1, LINC02210-CRHR1, ELP3, CBX3, NDUFC2, AF111167.1, SYMPK, SMNDC1,
SPINT1-AS1, ITGAV, LIMCH1, MRPS17, ZFAND3-DT, DHX32, RBM19, TTC16, MTHFD2, FZD7, KIF15, SCP2, TSKU, SCAPER, ENSG00000223734, GINS2, NR1H3, TMEM80, CERS6, KIFC2, H3C11, H2AC21, ENTREP3, LAMB3, MIR3188,
SLC38A6, ENSG00000259784, ENSG00000230434, FTL, VAMP7, CFAP298-TCP10L, RPL23AP82, RPS19, AL353771.1, NAA80, BICD2, NGLY1, AC005920.1, ENSG00000178636, FBXO47, PRRT2, PRMT5-DT, COA5, AP5B1, PLPP1, ZNF592, DYNLL1, DDX39B-AS1, AC244453.2, ENSG00000152926,
CDK5RAP2, VPS39, AP2A2, STYK1, AKAP8L, TMEM127, CNIH2, TENT5A, BRAT1, ACBD4, ATXN7L1, DNAAF4-CCPG1, AL049597.2, TEDC1, ENSG00000243479, LGALS9, STAT1, ENSG00000231770, MAD1L1, SEC13, TAF12, CSNK1D, EPB41L1, TADA2A, STARD13,
PSMA5, GPX2, ZNF34, CAB39L, STIM1, RAD51D, KMT2B, ENSG00000248275, KCNAB2, PRPF18, ENSG00000229947, POFUT4, PSMB3, HAGH, PCF11, TMEM161B-DT, WRAP53, NUDT18, RCAN1, AC023790.2, PFDN6, ESRP2, MAGOH, TRIP12, LOC124904151,
HPS1, RBM12B, TSSK3, OSGIN1, CDC42SE1, MAP1LC3B, NR3C2, GCDH, ZNFX1, UNC80, NDUFS2, TSPAN33, PSMC3, PGAP4, UBE4B, MIR4999, AC254629.1, PHB1, AF213884.3, SMARCA2, ENSG00000260735, GRN, DGKQ, CCDC61, ZBTB26,
DRC3, CCNH, C12orf60, LRSAM1, PHPT1, PEDS1-UBE2V1, TPRKB, PRDM11, SLC9A8, UBR5, AC134349.1, MPHOSPH9, RAD54L, AC091271.1, AC010327.5, MAN2A2, TMCO1, TIMM23, IGFL4, ARHGAP24, ZNF140, DNAJC25, B4GAT1-DT, RNF19A, ENTPD2,
SLC25A16, MIS18BP1, LEKR1, H2AC15, INTS12, DPM3, ANKRA2, VPS33B-DT, ENSG00000224505, NKILA, CCDC137, TUT1, XYLB, PPM1L, HRCT1, FBXO28, POLR3H, HAR1B, POLR2L, CROCCP2, CFLAR, KRTAP5-AS1, RGS9, DNAJC27, ZNF251,
LINC03064, HOXB5, NAGLU, BSCL2, B9D1, PLXNB2, AC067930.1, AKAP9, PLAA, APOM, RAP2C-AS1, PNMT, GPN3, TRDMT1, PIEZO1, POLG, TXLNA, STAU1, GUCD1, OAS3, RND1, ENSG00000226803, IFRD1, FPGS, ALG10B,
MEF2D, NDE1, AC245014.3, MYO18A, C8orf44, ENSG00000264772, IPO9, CYREN, PHF7, ZMYM5, HYPK, CHEK2, DDX11, IFT46, SEC24C, ZNF616, FBRS, CORO7-PAM16, RPS29, Y_RNA, ENSG00000272721, MRPL33, ARSJ, AC128709.1, STK32C,
ENSG00000238279, CACUL1, MSL2, TAF4, DYNLL2-DT, SMAP1, RCN2, AC098850.2, FAM114A2, KATNIP, PDCD10, AC027449.1, ENSG00000225969, AL160313.1, H3-3B, ENSG00000280987, ALG2, ENSG00000278952, GUSB, HBS1L, TFRC, MIIP, ZNF143, LCA5, WDR76,
SLC27A2, CEP76, TOM1L2, TSR2, AAMP, CRYZL2P-SEC16B, THAP9, SLC25A39, USF1, AC008572.1, NXPE1, RNASEK, EPC2, AAGAB, HYAL3, AP002478.2, SLC44A1, QRSL1, SLC24A1, ASB6, ARHGAP31-AS1, ENSG00000227671, MIR4482, ANP32A, AL353708.1,
BEST1, GALNS, CFAP99, SNORD12C, ENSG00000253603, USP32, DZIP3, LAS1L, SLC71A2, AC005786.2, PTPN14, FDX2, PGBD4, SPEF2, RNA5SP18, HPF1, PHKB, SPAST, NFYC, RAET1K, UTP23, WDR31, ENSG00000229388, FBXO7, LRRC27,
TYW1B, ENSG00000266202, FANCD2, AVL9, ERICH6, ENSG00000273154, HDLBP, ENSG00000269388, RNU6-316P, SNRPF-DT, ZFP36L1, ENSG00000269476, DVL2, TBL1X, APTX, CFAP263, WDR45B, PIK3R3, AC005342.1, ANKS1A, CROT, ENSG00000279140, PPIB, EML3, BCAR1,
ASL, NDUFAF1, HTRA2, AL022313.2, NR6A1, ZC3H14, NDUFS5, URGCP, HDAC10, PPOX, CDC73, FUZ, ZNF217, DENND5B-AS1, BMS1, RP9, DCAF4, USP15, MIF, GGA3, TMEM183A, INTS10, CARF, AKAP11, CFL1,
SCN4B, H3C12, MAPK1IP1L, PLCB2, TMTC3, ANKRD40, SNRNP25, COQ4, RPS7, HOXA9, ZNF114, ITSN2, SMIM10L1, MPC1, RNVU1-19, ENSG00000261067, U2SURP, DSCC1, LOC100288637, PRKCD, FAR2, CAND1, EIF4H, UBC, SH2D3A,
KRT15, DYNLL2, GRPEL2, AL035701.1, LYZ, ADGRV1, TERF2, KPTN, CREB3L4, PKMYT1, EGF, SLC25A25, ADGRG7, C1orf174, ENSG00000245281, TP53BP2, ATP2C1, PIGW, RETREG2, FXR2, MKRN2, HAUS7, LOC124900193, MIR3131, TRIP10,
POLM, MESD, HNRNPA3, MAP2K3, ENSG00000214796, WHAMM, FOXRED2, AC011498.1, BRAF, ZNF830, PKNOX1, KCNIP2-AS1, CCDC22, EMC1-AS1, HDAC2, ETV5, AC105935.1, FASTKD3, TOMM40, ELL3, C4orf33, OTUD7B, BAIAP2, PPP1R18, EFCAB6,
RGS9BP, C21orf91, GDF9, NOP10, KLF11, ENSG00000272172, TMCC2, SMAD3, FLT3LG, RPA2, GTPBP4, PSME3, RPS27L, ZNF384, NDFIP2, HNRNPU, PRPSAP1, METTL14-DT, ETNK1-DT, UEVLD, NUDCD3, JARID2, ENSG00000254027, HYKK, TMEM217,
LACTB, FAM162A, RPS27, WNT11, ZNF148, ZBTB7A, ASTL, AGPAT3, MIR4512, PON3, VOPP1, PLA2G12A, AL627171.1, HPSE, TMED2, AP003419.3, RPL31, CYB5D1, USP24, LIME1, AC053503.5, NOL6, TTLL6, RNF216P1, PRRG4,
SSRP1, ESF1, ALKBH3-AS1, MIR3613, BLM, ENSG00000256632, E2F7, ENSG00000188185, MPV17, TXNDC16, SMARCAD1-DT, C17orf75, ENSG00000226944, PPP6C, HDGF, ENSG00000279422, NARF-AS2, MRPS24, RNU2-37P, BCAS4, H6PD, PLAC8, ATP1A1-AS1, MED4, FDFT1,
TDRKH-AS1, ABCA17P, HLA-E, GOSR1, FBXO42, VPS33B, PAK1, YTHDF3, GPR176-DT, NDUFAF7, F2R, CCDC175, CYB5R4, SLC2A6, BAHCC1, CAB39, ADAMTS7P4, MIR5188, SAMM50, ENSG00000230310, OTUD5, LOC124904048, ZEB1-AS1, PRDM10-DT, PDE3B,
CCDC59, ENSG00000265342, MTX3, CDNF, PKN3, EIF4G1, AP005329.3, YBX3, MRPL58, XKR9, RBSN, ZNF579, NME6, BAP1, ERCC2, TNRC6C-AS1, ZNF516-AS1, ENSG00000232480, KIF23-AS1, IDH1-AS1, PSMD13, PTRH2, C2orf92, HNRNPA1, SLC30A9,
CNEP1R1, CETN3-AS1, U47924.2, NDUFV1, SETDB2, AL356441.1, LYSMD1, MBNL1, HSDL1, RABGEF1, AC011445.2, ZNF24, CLK3, HS3ST1, PSMA2, SPACA6, PIH1D2, POLR1HASP, TRAF2, NIF3L1, ABCA11P, SMCR8, ERH, PARPBP, PUM3,
ADGRF5P1, PIN1, CYB5D2, CASKIN2, ZCCHC2, AC069213.1, SMCO4, KCNQ1OT1, LOC124902453, BLOC1S5, WDR59, NCBP1, PCLAF, FBXO24, ANXA11, BSDC1, AL731577.2, EZH2, IL1RAP, HIPK1-AS1, CREB3, KMT5A, SNAP29, MAD2L1, NEK2,
CITED4, ELAVL1, WBP1, ENSG00000250061, ORMDL3, ALS2, AC017083.1, COX15, AKIRIN1, DUSP14, ZNF860, CMTR1, SLC9A4, MCM3AP-AS1, SELENOS, TMC7, DHX34, VAMP8, NR0B2, SLC6A6, FBXO34-AS1, COX10-DT, POLR2J3-UPK3BL2, SHC1, SLC4A2,
HYCC1, CD59, DCP1A, CRAT, RSAD2, YARS1, QPCTL, MRPS22, ENSG00000124593, MARVELD2, MIR4734, RGL1, POLR3E, WDR46, EEA1, ROBO1, MANF, CHMP4B, ENSG00000256100, LYRM1, ACYP2, PSMD1, ZFAND3, PSMG4, ATL2,
AC068205.2, SECISBP2, TDP2, TRIM41, PRKCZ, HINT2, CCNYL1, LINC01089, BRMS1, CKS2, INO80C, ANO3, LRRFIP2, ATP6V0A1, SPSB3, COSMOC, CLSTN3, NIPBL, ZBTB6, ANKFY1, MKLN1-AS, ALG3, GEMIN5, PTDSS1, RAB5IF,
PFDN2, HDDC3, BTD, EDA, AC010761.5, ENSG00000243766, OSBPL7, USP13, ENSG00000272562, PDS5A, MCOLN1, CENATAC, RN7SL3, SDE2, PRKAG2, SNX18, FBXO22, GTPBP1, MAGOHB, SFPQ, RNASEH1-DT, IMP4, DOT1L, ZNF672, LINC01572,
ENSG00000278144, EPCIP-AS1, ZFYVE19, USE1, ENSG00000257252, ALDH3B1, S100A6, COX17, THAP9-AS1
